Cardiac conduction
Homo sapiens, Harmonizome dataset Reactome Pathways 2024

Transfer of an organized electrical impulse across the heart to coordinate the contraction of cardiac muscles. The process begins with generation of an action potential (in the sinoatrial node (SA) in humans) and ends with a change in the rate, frequency, or extent of the contraction of the heart muscles. (Gene Ontology, GO_0061337)

Link: https://reactome.org/PathwayBrowser/#/R-HSA-5576891
Set type: pathway
Association: protein-pathway associations from curated pathways
Measurement: association by literature curation

Genes (130):
ABCC9 AHCYL1 AKAP9 ASPH ATP1A1 ATP1A2 ATP1A3 ATP1A4 ATP1B1 ATP1B2 ATP1B3 ATP2A1 ATP2A2 ATP2A3 ATP2B1 ATP2B2 ATP2B3 ATP2B4 CACNA1C CACNA2D2 CACNB1 CACNB2 CACNG4 CACNG6 CACNG7
CACNG8 CALM1 CAMK2A CAMK2B CAMK2D CAMK2G CASQ1 CASQ2 CES1 CLIC2 CORIN DMPK FGF11 FGF12 FGF13 FGF14 FKBP1B FXYD1 FXYD2 FXYD3 FXYD4 FXYD6 FXYD7 GATA4 HIPK1
HIPK2 ITPR1 ITPR2 ITPR3 KAT2B KCNA5 KCND1 KCND2 KCND3 KCNE1 KCNE2 KCNE3 KCNE4 KCNE5 KCNH2 KCNIP1 KCNIP2 KCNIP3 KCNIP4 KCNJ11 KCNJ12 KCNJ14 KCNJ2 KCNJ4 KCNK1
KCNK10 KCNK12 KCNK13 KCNK15 KCNK16 KCNK17 KCNK18 KCNK2 KCNK3 KCNK4 KCNK5 KCNK6 KCNK7 KCNK9 KCNQ1 MME NKX2-5 NOS1 NPPA NPPC NPR1 NPR2 ORAI1 ORAI2 PLN
PRKACA RANGRF RYR1 RYR2 RYR3 SCN10A SCN11A SCN1A SCN1B SCN2A SCN2B SCN3A SCN3B SCN4A SCN4B SCN5A SCN7A SCN8A SCN9A SLC8A1 SLC8A2 SLC8A3 SLN SRI STIM1
TBX5 TNNI3 TRDN TRPC1 WWTR1
